# NAD binding

Organism: Nakaseomyces glabratus CBS 138
Source: Gene Ontology annotations
Aspect: molecular function
Evidence codes: IEA electronic annotation

Binding to nicotinamide adenine dinucleotide, a coenzyme involved in many redox and biosynthetic reactions; binding may be to either the oxidized form, NAD+, or the reduced form, NADH.

Genes annotated directly: enables, IEA (20):
CAGL0H03663g CAGL0J00451g CAGL0J03124g CAGL0J07084g CAGL0J08272g CAGL0L02035g CAGL0L06116g CAGL0M12837g GPD1 GPD2 HIS4 HOM2 HST2 IDH1 IDH2 IDP1 IDP2 LEU2 LYS12 TDH3

Further genes annotated to more specific terms (4):
SIR2, HST1, CAGL0H08239g, CAGL0F05621g

Identifier: GO:0051287
Synonyms: nicotinamide adenine dinucleotide binding
Parent terms: is a adenyl nucleotide binding
Child terms with annotated genes: NAD+ binding (5)
